Organism: Mus musculus
Source: miEAA, miRTarBase mature

microRNAs (1):
- mmu-miR-712-5p

microRNA set: H2-M2
